# RFX5 (regulatory factor X5)

Organism: Homo sapiens
Source: ChEA3 tissue library, other lower GI
Content: genes co-expressed with the factor in samples of this tissue

Co-expressed genes (300):
HDAC3, RAP1GAP2, TBC1D14, LAP3, KDM4A, ATXN7L3B, PARP1, UNC119B, RCN1P2, MLEC, AMPD2, TMEM98, GPN1, SASH3, ZNF512, METTL17, TRAC, SRSF9, SH3BP1, RP11-419C5.2, PDPR, CERS6, MAPKBP1, ZNF337, RP1-152L7.5,
MGAT2, TUBGCP3, MPEG1, ZNF629, MSH5-SAPCD1, CDK2, NEURL4, ZNF410, CICP4, INPP5A, JRK, GJB5, OS9, NBPF1, STAT4, BAHD1, LYZ, CICP14, DBH, CSNK2A1, ABHD16A, PCBP2, PPP1R9B, NBPF3, ANO5,
PIK3R6, AC068279.3, SP140, CDK3, ZBTB45P2, CALHM6, RNF103, KDM4E, TRIM39, FAM91A1, FOXC2, RNF185, RP11-274B21.12, RP11-723O4.3, ZNF831, CRHBP, TCP10L3, YTHDF3, HAPSTR1, RP11-453E17.3, AC240274.1, PARG, CRAMP1, ZNF710, TOX,
IGKC, CD101, SSPOP, FUT4, TSPEAR, MAN2A2, AF011889.5, BEND3P3, BRINP3, NBPF8, RP11-1280N14.3, NUTM2A, SIGLEC17P, PTCHD3P2, GAPDHS, GLUD1, CAPN5, CH17-5A7.1, SPNS3, RP11-146B14.1, RPSAP41, CHRNB2, RP11-248C1.3, TMEM238L, FIGNL2,
RP11-250H24.2, HNRNPA1P10, CAVIN2, ENPP7P10, REP15, CADM3, DNMT3L, VPS11, ZNRF2P2, VPS52, RP11-903H12.5, NUTM2D, RP11-1212A22.4, CDH9, FAM168A, SEC16B, CPSF1P1, FOXN3, FAM90A2P, CASP8AP2, PRSS2, SLC30A5, CERS2, OR56B4, RP11-756A22.7,
PRAC2, XXBAC-BPG181B23.6, PDZK1, H3C13, BTG1P1, SULT1A1, RP11-12A20.4, CICP16, AC023908.1, C3orf85, SNRK, ZRANB1, GFOD3P, RPS21P1, ADRB3, NKX2-2, CDRT15, GNG2, F11, AGAP9, MYCN, XYLT1, STRIP1, AC010547.9, RP11-309L24.4,
XKR7, NUP210P3, RP11-495P10.10, RP5-875O13.7, CDX1, CALR4P, SPAG5, PARGP1, CDRT15P1, GOLGA7B, FOXD3, FLVCR2, CD48, GTF3C2, SMIM35, KIZ, RP11-361M10.3, PDPK1, KCNIP2, CHRM1, ACKR5, RP11-403F21.4, RPL23AP1, SMURF1, TCAF2P1,
BMS1, ENPP7P8, FMO2, RP11-50E11.2, FAM27D1, MALL, RAB44, CALML3, PDXDC1, FAM91A3P, RP11-403P17.5, RP11-23J9.7, RP11-12A20.13, ZNF518A, RP4-777O23.3, ZNF705EP, GHRL, ZCCHC18, RP11-141C7.2, PTMAP3, RP11-206L10.8, MICE, HNRNPA1P33, RP11-157L3.10, DFFBP1,
ENPP7P2, ENPP7P4, CAPN3, RPS21P4, RP11-83J16.3, AC073464.7, NBPF7P, PHB1P8, TAS2R12P, KCNJ10, BMS1P3, MYOT, TRGV4, LDHAL6B, PTCHD3P1, ALX3, SLC38A3, AC092835.2, NBPF12, MGAM2, TRGV7, NBPF4, RPS9P1, ACSM4, GREP1,
OR8T1P, RP11-43F13.1, LMO7DN, H3C1, AP002884.2, CD38, IGKJ2, CYP4F24P, FAM27B, AC213203.1, CYP4F23P, VASH1, RP11-215A19.2, LRRC8B, OOSP1, DONSON, NT5DC1, RP11-295P9.13, FBP2, AP1B1P1, KRT17P4, PPP1R2, LINC03124, RP11-303G3.6, AC005740.3,
RTL1, E2F4, NLRP3P1, ZNF839P1, RP11-550I24.3, AC007875.2, RP11-702H23.2, MAL2, RBBP4P2, IFNWP19, RPL7P60, HMGN2P20, HNRNPA1P17, RP11-478C6.2, SNX20, RP11-369J21.13, TRBV11-3, BPHL, CASP1P2, AC010642.2, DEFB131A, MRPL35P2, ACR, RP11-40F6.1, ZBTB45P1,
IMPA1P1, RP11-454P7.3, AC007326.1, ZNF101P2, RP11-128B16.5, KRT18P63, RP11-440I14.4, MED28P7, RFPL3S, RP11-481L19.2, HNRNPA1P9, ZBTB32, LILRP2, TRGV8, RP11-77K12.5, RP11-141C7.5, RP11-64D22.5, MYADML2, SNX18P2, AC093724.2, OR5BK1P, RP11-690I21.3, UBE2L2, KHDRBS2, PXT1
